# ubiquitin conjugating enzyme activity (GO:0061631)

Organism: Danio rerio
Source: FishEnrichr library GO Molecular Function 2018
Set type: genes annotated to a Gene Ontology molecular function

Genes (41):
ube2nb, ube2h, ube2v1, ube2a, ube2g1b, ube2na, cdc34b, ube2al, ube2l3b, ube2l3a, ube2d4, ube2d2, ube2kb, ube2r2, ube2d1a, ube2w, ube2q1, ube3c, cdc34a, ube2j2, si:ch1073-205c8, ube3b, ube2e3, ube2t, ube2g2,
ube2ka, ube2g1a, ube2f, aktip, ube2b, ube2d3, ube2s, ube2z, birc6, ube2j1, ube2ql1, ube2e2, ube2v2, ube2d1b, ube2wb, ube2q2
